Organism: Homo sapiens
Source: Rat Genome Database disease ontology annotations
Evidence codes: IAGP association of genotype and phenotype

Genes annotated directly (1):
- SHQ1 (SHQ1, H/ACA ribonucleoprotein assembly factor): IAGP from OMIM; IAGP from ClinVar PMID:25553844

Disease: dystonia 35, childhood-onset
A dystonia characterized by the onset of a dystonic movement disorder in the first year of life that has material basis in compound heterozygous mutation in the SHQ1 gene on chromosome 3p13.
Identifier: DOID:0060955
Synonyms: DYT35
Parent terms: is a autosomal recessive disease; is a dystonia
